Organism: Homo sapiens
Source: Harmonizome dataset CCLE Cell Line Gene CNV Profiles
Set type: cell line
Association: gene-cell line associations by copy number variation of gene across cell lines
Measurement: copy number variation by microarray

High copy number (9):
CPPED1, LY75-CD302, LY75, OR2T2, TMEM108, CCNY, ITM2C, LINC01193, NF1P2

Low copy number (243):
KRTAP5-3, SPOP, NDUFA12, C14orf119, MAGEA6, EEFSEC, ADGRB3, NEDD4, HIRA, TRPM1, ARHGEF28, GLIS3, CKMT1A, NFX1, BAG1, SPINK4, AQP7, CHMP5, CD109, EEF1A1, SLC17A5, DNAJA1, SMU1, DDX43, OOEP,
KHDC3L, CGAS, MTO1, KHDC1, DPPA5, SUGT1P1, ANKRD18B, AQP3, CCDC107, SIT1, ARHGEF39, RMRP, TLN1, TPM2, CA9, CREB3, NPR2, MSMP, RGP1, GBA2, SPAG8, HINT2, FAM221B, TESK1, MIR4667,
CD72, OR13J1, TMEM8B, SPAAR, HRCT1, CIMIP2B, OR2S2, B4GALT1, DOP1B, PRSS3, KHDC1L, ANXA2P2, PTENP1, MIR30A, MIR30C2, OGFRL1, DCAF12, FAM135A, SDHAF4, ATP8B5P, KANK4, MIR4282, NOL6, LMBRD1, LINC00472,
KCNQ5-AS1, UBAP1, SPATA31F2P, DNAJB5, PIGO, ATOSB, STOML2, VCP, FANCG, MYORG, SPMIP6, SPATA31G1, NUDT2, SPATA31F1, CCL21, CNTFR-AS1, IL11RA, CCL27, CCL19, PHF24, SNORD121A, COX7A2, LOC100506804, COL12A1, APTX,
EHD4, COL9A1, RPP25L, UNC13B, SIGMAR1, KIF24, ENHO, DNAI1, FAM219A, GALT, SMAP1, CDC50A, CCIN, GNE, RECK, OXR1, SENP6, LOC284395, UBE2R2, RNF38, CLTA, SLC39A11, DCTN3, ARID3C, TMEM215,
RUSC2, MELK, TAF1L, CNTFR, MIR4475, MIR4540, UBAP2, HTR1B, MYO6, IMPG1, FILIP1, GLIPR2, B3GAT2, COL19A1, TZMP1, TOPORS, NDUFB6, HMGN3-AS1, HMGN3, FAM95C, GRHPR, IRAK1BP1, EBLN3P, MIR4476, IGFBPL1,
ALDH1B1, LCA5, ELOVL4, PHIP, DOCK8, TPBG, IBTK, CNN2, MISP, MOB2, PALM, RIGI, R3HDM4, MIR4745, TENT5A, ZBTB5, TOMM5, AZU1, PTBP1, MIR3187, PLPPR3, CFD, ELANE, RIPPLY2, MED16,
CYB5R4, PRTN3, TRMT10B, EXOSC3, ACO1, POLR1E, ARHGAP45, TMEM259, GRIN3B, ABCA7, WDR18, TTK, PRSS35, GAMT, TBX18, STMND1, FBXO10, CLDN14, MRAP2, HCN2, POLRMT, RNF126, FGF22, BSG, RPS15,
C19orf25, APC2, ADAMTSL5, PCSK4, REEP6, DAZAP1, MEX3D, MBD3, RWDD2A, PGM3, EFNA2, FAM174C, NDUFS7, MUM1, FAM201A, SNAP91, CEP162, GZMM, CDC34, TPGS1, CIMAP1D, MADCAM1, POLR2E, PLK5, HDDC2,
HEY2, LOC643623, LINC01621, UQCR11, MIDN, ATP5F1D, CIRBP-AS1, KISS1R, GPX4, CLVS2, SMPDL3A, FABP7, PRSS57, NT5E, C2CD4C, RNF217-AS1, HINT3, TRMT11

Set: MHHCALL3
disease: leukemia, acute lymphoblastic pre-B cell (Cell Line Ontology, CLO_0007716)
